# MARK1 (microtubule affinity regulating kinase 1)

Organism: Homo sapiens
Source: KEA3, ARCHS4.coexp library
Content: genes co-expressed with the kinase across public RNA-seq samples

Co-expressed genes (300):
ABI2, ACTL6B, ADAM23, ADCY1, ADD2, ADGRB3, ADGRL3, AGAP1, AKAP6, AKT3, AMER2, AMPH, ANK2, ANKRD36, ANKRD46, ANKS1B, APBA1, APC, ARHGAP21, ARNT2, ASXL3, ATAT1, ATCAY, ATL1, ATP8A2,
ATP9A, AUTS2, BASP1, BEX1, BEX2, BEX4, BEX5, BSCL2, CADM2, CADPS, CALM1, CAMKV, CAMSAP2, CAMTA1, CCDC184, CCDC88A, CDH2, CDK5R1, CELF4, CEP170, CHL1, CLASP2, CLIP3, CLVS2, CNKSR2,
CNR1, CNTN1, CNTN4, CNTNAP2, CPE, CPEB3, CRMP1, CSRNP3, CTNNA2, CTNND2, CXADR, CXXC4, DCLK1, DCX, DENND5B, DLG2, DNAJC12, DNER, DOCK3, DOK6, DPYSL2, DPYSL5, DST, DYNC1I1, DYNC1I2,
DZIP3, ELAVL2, ELAVL4, ENAH, ENO2, EPHA5, ERC2, FAM110B, FAM171B, FAT3, FAXC, FBXO21, FEZ1, FNBP1L, FOXG1, FRRS1L, FUT9, FXYD6, FZD3, GABRB3, GABRG2, GAP43, GDAP1, GLRA2, GNAO1,
GNG2, GNG3, GPM6A, GPRASP3, GRIA1, GRIA3, GRIA4, GRIN2B, GRM5, GSTA4, HECTD2, HECW1, HS6ST3, INA, JAKMIP2, KALRN, KBTBD6, KCNMA1, KCNQ3, KCNT2, KIAA0408, KIAA1549, KIAA1549L, KIDINS220, KIF1B,
KIF21A, KIF3A, KIF3C, KIF5C, KIFAP3, KLHL7, LONRF2, LRCH2, LRRC49, LRRC7, LSAMP, MAGED1, MAGED4B, MAGEE1, MAGI1, MAGI2, MAP1B, MAP2, MAPK10, MAPT, MARCHF6, MARCKS, MICU3, MLLT11, MMP16,
MORF4L1, MPPED2, MSANTD3-TMEFF1, MTCL3, MTMR9, MYEF2, MYT1L, NAP1L2, NAP1L3, NAP1L5, NBEA, NCAM1, NCAM2, NDRG4, NEXMIF, NFIA, NLGN1, NLGN4X, NMNAT2, NOL4, NOVA1, NPAS3, NRCAM, NREP, NRXN1,
NRXN3, NSG1, NSG2, NTM, NTRK3, NUDT3, OLFM1, PAK3, PAK5, PBX1, PCLO, PFN2, PGAP1, PGM2L1, PHYHIPL, PIANP, PJA2, PKIA, PLCB1, PLPPR4, PLXNA4, PNMA2, PNMA8A, POU3F2, POU3F3,
PPFIA2, PPP1R9A, PPP2R2B, PREPL, PTPRD, PTPRN2, RAB3C, RAB6B, RALGPS1, RALYL, RBFOX1, RBFOX2, REEP1, RGS17, RGS7, ROBO1, ROBO2, RSPRY1, RTN1, RTN3, RTN4, RUFY2, RUFY3, RUNX1T1, SCG3,
SCN2A, SCN3A, SCN3B, SCOC, SEC61A2, SEMA6D, SEPTIN3, SERINC1, SEZ6L, SEZ6L2, SGIP1, SH3GL2, SHC3, SLC16A9, SLC35F1, SLC44A5, SLC4A10, SLC4A8, SLITRK5, SNAP91, SNTG1, SOHLH1, SOX11, SOX4, SSBP2,
ST8SIA2, STMN1, STMN2, STMN4, STOX2, STXBP1, SV2A, SYBU, SYT1, SYT11, SYT13, SYT4, TAGLN3, TCEAL2, TCEAL7, TCF4, TENM1, TENM4, TMEM132B, TMEM178B, TMEM35A, TMEM59L, TMOD2, TNKS, TRIM2,
TRIM36, TRO, TTC3, TTC9B, TTLL7, TUB, TUBA1A, TUBB2A, TUBB2B, UBE2QL1, UCHL1, UNC13A, UNC79, UNC80, WASF1, WDR17, WDR47, WNK3, WSB1, XKR4, XPR1, ZC2HC1A, ZNF292, ZNF532, ZNF608
